TG(20:1(11Z)/20:5(5Z,8Z,11Z,14Z,17Z)/20:2n6)
Homo sapiens, Harmonizome dataset HMDB Metabolites of Enzymes

Link: http://www.hmdb.ca/metabolites/HMDB50800
Set type: metabolite
Association: protein-metabolite associations by manual literature curation
Measurement: association by literature curation

Genes (34):
APOA1 MOGAT2 CETP PLB1 APOC3 LPL CD36 P4HB LIPG LIPC LIPA PNLIPRP1 DGAT2 LIPF CPT1A MOGAT3 APOE PNLIP DGAT1 LIPE CES1 CPT1B MGLL CEL SLC27A1
MOGAT1 PNPLA4 MTTP PNLIPRP2 PNPLA3 APOB APOA5 CPT2 APOA4
